Transcription factor: SPIB (Spi-B transcription factor)
Species: Homo sapiens
Database: ChEA3 tissue library, colon
Content: genes co-expressed with the factor in samples of this tissue

Co-expressed genes (300):
PLPBP, B3GNT8, C9orf152, GALT, ABHD14B, ZNF606, BBS1, NDUFA7, PRR15L, RNF5, C1orf210, CHMP6, SLC35A4, CXCL14, COMMD7, CCL15-CCL14, CCDC159, GAL3ST2, MAP1LC3A, PPDPF, RP11-77K12.1, AUP1, RP11-20I23.3, TMEM134, COG1,
SIDT1, TMEM98, PLPP6, CYTH1, NUDT16L2P, REEP4, CAAP1, WASH3P, PCTP, TBC1D10A, TMEM171, ATAT1, AC011513.3, DCAF6, TMEM72, OST4, OXNAD1, PEX16, F8A3, MIF4GD, PFN1, MARCHF3, TMSB4XP4, AC241585.1, AC104532.2,
PRSS3, ZNRF2, PIN1, SGSM3, LAMTOR1, C14orf119, RP11-80H5.5, NXPE4, PIK3R2, STX5, ATOH1, RP11-561C5.4, CDK2AP2, MTG1, ZNF706, STARD5, SUCLG1, SQOR, LRRC24, PDSS2, CAPN13, ANKMY1, MRPL34, ZNF226, COPE,
SLC29A3, BORCS8-MEF2B, NDUFA3, SYNJ2BP-COX16, TRIP4, ATP23, NDUFC2-KCTD14, UBE2L5, ABCC11, DNAJC15, DR1, MRPL43, ITM2C, BRK1, PHGR1, DCAKD, LGALS3, BOLA3, B3GNT6, BIN3, GPR160, CST3, SMIM19, FSAF1, RNASE1,
IQSEC2, RETREG3, ABHD8, PIP4K2C, ZNF576, FOLR2, DSCAML1, MCEE, RNPC3, GPR35, SIRT7, LXN, EMC4, FARS2, GSS, ALDH2, ZNF767P, ABHD11, SPSB3, TMED5, C8orf82, C19orf53, SH3BGRL3, RPH3AL, CUX1,
RP11-849H4.2, RSBN1L, RP11-255H23.2, TMEM143, TP53I13, BLOC1S4, PYY, ZNF691, TCN2, RP4-613B23.5, FKBP2, CCDC92B, GNG5, RDH5, RP11-244H3.4, ATP5PF, ATP6V0D1, PDLIM1, GOLGA7, TMEM176A, STAM2, MANSC1, YIPF2, FXYD1, OGDH,
SCAMP2, ZNF577, PEX14, NDUFA10, POLR2I, CPT2, NPHP3-ACAD11, HOXA3, ZFPL1, PRAC1, AP3S2, RNF146, USP30, CH507-9B2.1, PEX11B, DHRS4, ZNF687, RP11-26J3.4, TAPBP, COA3, NOL7, RP11-371E8.4, FAM3D, RABGGTA, DAD1,
OTUB1, ZCCHC10, PARP3, TRABD, CDPF1, ST6GALNAC6, BABAM1, TCHP, AC004980.7, ANG, ZFP64, NDUFA12, NDUFB4, RP5-874C20.8, KXD1, OLFML3, TPP1, TAPBPL, ARF3, RP1-169K13.3, SFXN5, DTNBP1, TMEM175, TRAPPC14, COPS5,
CBLC, TMEM230, IL10RB, CRYBA2, PIN4, TMEM69, ISCA1, ETFRF1, DHX16, CAMTA1, RP11-404P21.8, C20orf96, MKRN2OS, RBX1, RPP25L, SOX30, ATP6AP1, TSLIG1, FCGRT, ZBTB7C, MFSD8, DNAJC17, ATF1, GPR34, CARINH,
SNURF, NBR2, RAB2A, FLYWCH2, CTD-2105E13.6, SLC51B, METAP1, PRMT2, DHRS4L2, WDR83OS, CHCHD5, PHF11, NDUFB10, USF1, TRPT1, LRRC26, IP6K2, PIAS1, POU4F2, TMC4, PKN2, STXBP2, GARIN5A, SLC75A1, ANO7L1,
EIF2B1, SMAP1, RPS28, SCML4, MAGEH1, BRME1, NDUFB11, ZNF775, BAK1, TENT2, GLOD5, ADGRF3, NELFE, TRIM3, TMBIM4, RANBP3, BTD, COX6C, NDUFB6, POMK, C19orf67, B3GAT3, PLPP5, RBKS, CARD16,
ARAF, C1orf52, FUT6, RP11-196G11.1, ACOT8, PRXL2B, PRRG2, ABCC10, LYPLA2, SLC39A11, CRB3, ZBTB17, MUS81, TREX1, COA4, HAUS7, STK16, CYP39A1, SPA17, RNASE6, PRSS8, FKBP1B, NRF1, CARD19, PPP1R7
